Organism: Rattus norvegicus
Source: PathWhiz, Enrichment Map gene sets
Note: members projected from human orthologs

Genes (61):
Rps11, Fau, Rpl4, Rps17l2, Rpl27a, Rps18l1, Rps23, Rpl18, Rpl13a, Rpl32, Rps14, Rpl17, Rpl11, Rpl18a, Rpl7, Rps16l1, Rplp0, Rps29, Rpl23a, Rpl24, Rplp2, Rpl30, Rpl13, Rpl34, Rps3a,
Rps15a, Rpl35, Rpl35a, Rpsa, Rps6, Rpl22, Rpl14, Rps12, Rpl15, Rpl39, Rps26, Rps5, Rpl26, Rps8, Rps19, Rpl19, Rps21, Rpl27, Rpl10, Yars1, Uba52, Rps2, Rpl31, LOC100360522, Rpl28,
Rps3, Rpl23, Rps27, Rpl3, Rpl8l1, Rpl37, Rack1, Rps20l2, Rps25, Rps10, Rps7

Pathway: Protein Synthesis: Tyrosine
Identifier: PW120527
